Organism: Homo sapiens
Source: Harmonizome dataset DepMap CRISPR Gene Dependency
Set type: cell line
Association: gene-cell line associations by sensitivity of cell line to gene knockdown
Measurement: relative cell proliferation

Genes (271):
PRDM7, RASSF7, ARMC8, MECOM, RBMS2, RHPN2, MYLIP, ACOT8, S1PR2, PEX26, AGPAT5, CDH1, LCOR, KDM6A, AFDN, PEX5, CSNK2A1, KIDINS220, USF3, PEX19, FITM2, ARID1B, CTNND1, CCL26, CIC,
FYB2, WASL, RREB1, MYADM, SPIN1, POTEE, PGM2L1, CSTF2, PEX3, BHLHE40, P2RY11, IWS1, PEX13, DERL1, DOK3, PARD3, DHDH, CEP350, ADNP, SPINT2, CTNNA1, PEX2, TGIF1, HTT, KRT6C,
TAF3, CCNE1, PAX8, DLGAP5, COG5, TP53BP2, PEX12, XPR1, PIGV, PROB1, ARID3A, NELL1, SOX17, ACOX1, ZW10, EGR1, HSD17B4, NOX3, CPAP, PEX6, AANAT, VIPAS39, PRAMEF4, GRHL2, ACBD4,
PRKCI, ABCD1, PIGW, CCDC13, CIP2A, PARD6B, TUBB3, NOMO1, CLPX, OCRL, HEYL, SLC35A2, BICDL2, MTERF3, SUCLG1, RIC8A, EXOC4, RAB18, DUSP12, REXO1, SPATA2, BCAP31, RBM33, UBE3D, UQCC1,
ODR4, PTH, GNA13, RBM18, TJP1, AGO2, NCOA6, PSME3, ZNF517, EGLN1, NKAPD1, PEX1, UVRAG, WDR87, GAST, HIP1, DIDO1, SLC25A48, CEP295, TRAPPC2L, MDC1, NR1D1, CRLF3, TTC21A, GMEB1,
TCHP, NAGLU, ITGA3, HNF1B, UFSP2, CHTOP, UBE2G2, MRPL1, ANKRD17, SOCS3, FBN2, CYLD, UBE2Q1, ZFR, GSK3A, PRR7, C20orf144, BOD1L1, STAT5A, ATAD1, SETD1B, ODAD3, GGN, LIN54, ZNF561,
PAXIP1, SNX22, AP3D1, ZFX, CDYL, ALOX15, TMEM165, F11R, NAP1L5, MBTD1, DERL2, TRIP13, COG7, VPS36, MEMO1, UQCC2, GDF1, KRT23, CCNT2, PSMC3IP, PXN, STT3B, TMEM41B, SCX, NSFL1C,
DHRS11, INTS13, HAP1, MRM3, CCL24, CRTC2, C17orf67, EXOC2, BLTP2, GNG11, ADAM11, GLIS3, EHF, RHNO1, BECN1, LAMTOR1, LIMD2, BET1, CREM, ACP7, CEP85, MAEA, CXXC1, STRIP1, LCMT1,
SLC51B, PIGT, CCDC12, GBE1, MAP1LC3A, CAMLG, CCDC43, TENT4B, KLHL11, FGD3, AKT2, DBNDD1, KRT39, LCN15, LEMD2, C19orf25, FOXM1, TTF1, SAMD4B, PEX10, SLURP1, RANBP3, RFC1, ATXN2L, FXYD1,
NPHP1, UPK1A, TSC2, GNA11, OR6M1, PIGC, PLPP3, VPS50, FBXW7, PIAS1, RASGRP4, TOP1MT, HES2, PRDX2, NOTO, OR6A2, LTA4H, WNT5B, PDS5A, ABI1, ZNF461, MLX, GLMN, HSBP1, DOLK,
TRUB2, UFC1, H4C5, TACR1, ANKRD49, CLCC1, JSRP1, RAB40A, ZNF653, ELAVL3, KRTAP13-3, TMX2, NME6, ZNF382, MRPL44, POLR3D, PTAR1, COG4, ZBTB48, DDA1, PDCL

Set: OVISE
cell line derived from Ovarian Carcinoma Metastasis (Cell Model Passports, SIDM00564)
Link: https://depmap.org/portal/cell_line/ACH-000527
